FRMD3
Homo sapiens, miEAA, miRTarBase mature

microRNAs (13):
- hsa-miR-124-3p
- hsa-miR-1279
- hsa-miR-342-3p
- hsa-miR-3613-3p
- hsa-miR-377-3p
- hsa-miR-4768-5p
- hsa-miR-5007-3p
- hsa-miR-6817-3p
- hsa-miR-6833-3p
- hsa-miR-6873-3p
- hsa-miR-7110-3p
- hsa-miR-8064
- hsa-miR-8485
